Disease: methylmalonic aciduria and homocystinuria type cblD
Species: Drosophila melanogaster
Database: Alliance of Genome Resources disease annotations
Description: A methylmalonic aciduria that is characterized by combined homocystinuria and methylmalonic aciduria and deficiency of MCM and MS activities.
Identifier: DOID:0050716
Synonyms: cobalamin D deficiency; MAHCD; methylmalonic acidemia and homocystinuria, CblD type; METHYLMALONIC ACIDEMIA, cblH TYPE, formerly; METHYLMALONIC ACIDEMIA WITH HOMOCYSTINURIA CBLD; METHYLMALONIC ACIDURIA, cblH TYPE, formerly
Parent terms: is a Methylmalonic Aciduria and Homocystinuria
Evidence codes: IEA electronic annotation

Associated genes (1):
- CG12118 (uncharacterized protein): implicated via orthology, IEA based on MMADHC (Hsa)
